early endosome to Golgi transport
Homo sapiens, Harmonizome dataset GO Biological Process Annotations 2023

The directed movement of substances from early endosomes to the Golgi. (Gene Ontology, GO_0034498)

Link: http://amigo.geneontology.org/amigo/term/GO_0034498
Set type: biological process
Association: gene-biological process associations from curated gene annotations
Measurement: association by literature curation

Genes (13):
BLTP3B, EHD3, LMAN1, RAB6A, RBSN, SNX1, SNX2, SNX8, STX10, STX5, SURF4, TMED9, TRAPPC10
